GO term: COPII vesicle coat
Species: Caenorhabditis elegans
Database: Gene Ontology annotations
Description: One of two multimeric complexes that forms a membrane vesicle coat. COPII is best characterized in S. cerevisiae, where the subunits are called Sar1p, Sec13p, Sec31p, Sec23p, and Sec24p. Vesicles with COPII coats are found associated with endoplasmic reticulum (ER) membranes at steady state.
Identifier: GO:0030127
Parent terms: is a vesicle coat; part of ER to Golgi transport vesicle membrane
Aspect: cellular component
Evidence codes: IBA biological aspect of ancestor; IEA electronic annotation

Genes annotated directly (6):
- npp-20 (Protein SEC13 homolog): part of, IBA
- sar-1 (Small COPII coat GTPase SAR1): part of, IBA
- sec-23 (Protein transport protein SEC23): part of, IEA; IBA
- sec-24.1 (Protein transport protein Sec24C): part of, IEA; IBA
- sec-24.2 (uncharacterized protein): part of, IEA; IBA
- sec-31 (WD_REPEATS_REGION domain-containing protein): part of, IBA
